# presynaptic endocytic zone

Organism: Macaca mulatta
Source: Gene Ontology annotations
Aspect: cellular component
Evidence codes: IEA electronic annotation

A specialized region of the plasma membrane and underlying cytoplasm which surround the the active zone, into which synaptic vesicle membranes are recycled following exocytosis. It is especially enriched in endocytic proteins following intense activity.

Genes annotated directly (3):
- ITSN1 (intersectin 1): is active in, IEA
- MYO6 (myosin VI): is active in, IEA
- PACSIN1 (protein kinase C and casein kinase substrate in neurons 1): is active in, IEA

Further genes annotated to more specific terms (5):
SNAP91, LOC703257, DNAJC6, CLTC, PICALM

Identifier: GO:0098833
Parent terms: is a cellular anatomical structure; part of presynapse
Child terms with annotated genes: presynaptic endocytic zone membrane (5)
